Organism: Homo sapiens
Source: GTRD 20.06 (part 2 of 9)
Method: at least one ChIP-seq meta-cluster of the factor in the promoter, -1000 to +100 bp from the transcription start site

Bound genes, continued:
IFNG-AS1, BAAT, CFLAR-AS1, KLC1, ENSG00000283390, LINC00973, GUSB, RAB3GAP2, LINC03015, ENSG00000260483, RN7SKP91, CACNB1, B4GALT7, MTERF1, GARIN4, LOC124905268, CSGALNACT2, ENSG00000279768, SPOCK3, SLC25A17, ENSG00000256100, AC104521.1, OGDHL, PSMB9, DNAAF6,
GGCX, NRIP2, MTCH2P2, RAPGEF3, POLR3D, PTPRG-AS1, ENSG00000225760, ENSG00000273047, C14orf180, EEF1A1P8, AL162311.3, PIP4P2, ENSG00000270024, MARVELD3, MIR3922, AC080013.5, MBNL2, TSSK1B, DOLPP1, ZNF638, ENSG00000250634, CFAP418-AS1, KRT18P12, ENSG00000278040, RNF166,
EIF3EP4, LINC00302, VLDLR, PBRM1, ATP6V1G1P2, ENSG00000225046, PKD1-AS1, NOX4, LCE4A, LCIIAR, LZTS1, RAD17, LINC00472, FAM3D, ENSG00000231931, CSNK1A1, ARL6IP6, GABRR2, ZNF223, L3MBTL3, CALCOCO2, SPTSSA, SIRPB2, SLC7A7, TM7SF3,
GMPR, NTS, ENSG00000233639, P2RX1, ENSG00000272192, PABPC4, CNPY1, NOL4L-AS1, TUBB2A, KATNAL1, AC012676.1, APLNR, TMEM91, ZP1, FAM240C, ZNF518B, AC125603.1, QPCT, LINC01992, ZMYM5, LINC01929, AC138207.4, RPS27AP6, H4C12, AC126773.6,
ACVR2B, ENSG00000271177, LINC01022, ORMDL1, TYW3, AC073508.3, BARHL2, AC242426.2, MACC1, TMT1A, MPP4, ENSG00000258082, ENSG00000224043, C1RL-AS1, PRCD, TBC1D24, HECW2, ENSG00000273269, AC126175.2, ALG6, LOC124909425, TMEM39B, AP3B1, ENSG00000232342, CLCF1,
AP003068.3, RNA5SP470, SLC43A2, H3-3A, EFNA4-EFNA3, ZNF286A, KIFAP3, LINC01260, ENSG00000271214, TBX19, AC001226.1, LINC01152, SERTAD2, ENSG00000258168, P3H3, XXYLT1, ENSG00000251537, FIZ1, ZNF280B, KDM5B, CDCA2, BBS10, ENSG00000156273, STMN2, ENSG00000273515,
SDHAP3, ACVR1B, NTN3, EPN2, GALK2, SF3B2, CLDN23, SIN3B, SYT10, ZNF454, RAP2C-AS1, HS3ST1, GDF6, ADCYAP1R1, PACS1, ACER3, H3C13, C3orf52, TMCO4, DNAH12, FBXO38, GDPGP1, TFAP2E-AS1, MAP3K21, NCR3,
ENSG00000230993, ENSG00000228477, BOP1, AC092634.4, NFX1, CHSY3, LINC02179, ENSG00000264189, H6PD, CASP5, STYXL1, ABCG4, ATP1B2, SF1, TRBV30, PPP1CB, CAPN2, AC013727.1, ENSG00000279489, SLCO2B1, PKIA, CRYBA4, TOR1AIP1, ENSG00000230051, AL356309.2,
C1orf198, PWP1, MTCO1P47, MOGAT2, REEP4, ENSG00000270419, ODAD3, CCDC117, YPEL4, DNAH3, RNU2-37P, CLXN, TAPBP, RABGGTA, ATP11B, ENSG00000233672, HERPUD2, ENSG00000231170, MIR8076, MIR6853, AL162424.1, C22orf39, SLC24A1, CCNT1, ARID3A,
AC095057.2, LINC01433, MTCL3, S100A16, DRD2, ENSG00000230630, PIGM, PTPRR, CCAR1, CKB, PROC, CD37, EBP, ECI2-DT, TOX-DT, MYO15A, RBM11, ENSG00000257489, LINC02223, PHF7, ENSG00000258881, ZNF680, ZBTB12, PLXNB2, AL360270.2,
CCDC85C, LRRC23, NENF, ENTR1, ENSG00000224412, CNTN3, BAIAP2L1, LINC02846, ENSG00000234233, CFAP126, AL096869.3, AC019257.2, LINC01339, DUSP10, CCNL2, AC124944.1, RNU4-55P, CHCHD2P1, AC018761.3, LOC105372725, TRIR, PHF21B, AC087623.2, MTIF2P1, AC074029.3,
ZFAND4, MAP7-AS1, RPSAP6, CAMSAP2, GPATCH11, NMUR2, ZNF530, CT75, ZBTB7B, STEAP1B-AS1, RNU6-1009P, AIFM2, REXO2, DECR1, OR2D3, ZNF540, MFSD1, RNU6-92P, CWC15, AL138762.1, AP003785.1, RN7SL604P, FBXL19, OGG1, AC025259.1,
KHDRBS1, LRMDA, CTBP2P4, NTM-AS3, GOLGA4, UAP1, CARF, ENSG00000273155, ENSG00000237438, GDF9, MIR1915, ENSG00000241098, FBRS, ABLIM1, HSPA5-DT, AC110285.5, LARP4, ENSG00000266774, ENSG00000265028, C1orf122, ZFPM1, HLA-DQA1, AL138957.1, DPY19L3, AHRR,
ADCY6-DT, ENSG00000242531, ENSG00000257126, ZBTB47, ENSG00000267120, KRCC1, CPA4, ANGPTL1, KCNJ2-AS1, OCIAD2, ZBED8, RNF125, AC022784.3, FAM87B, KLHL6-AS1, RPL21P29, TMC5, AL390294.1, HDAC1, APOOL, ENSG00000271538, AGMAT, LOC101927661, SNRPN, SLC12A5-AS1,
ENSG00000272476, ELAVL3, ABALON, ENSG00000267014, BBS5, PRKD1, DDX1, RPL7P48, FBLL1, AC016822.1, AQR, CDC50A, MT-ND3, SLC30A3, ENSG00000274717, APOC2, ENSG00000279586, SMOX, MIR5194, AC064805.1, H2AC25, HOXD1, PEX7, SPATC1L, ENSG00000268173,
ROGDI, FBXL8, PTPRCAP, TMEM61, GPR68, DUSP11, LOC124904671, DAW1, IZUMO1, CDADC1, PSMB2, EGOT, BCL2L12, LSM3, MIR378J, AC245140.2, CA14, GORAB-AS1, RNU5F-1, ARL16, NOL11, ENSG00000231764, MISP3, BBS7, TRNT1,
AC025370.1, ZCRB1, MIER1, ENSG00000215878, LIN28A, ANXA2R, ZNF747, LINC01270, SYCP2L, RNU6ATAC, RIC3-DT, SUCLA2-AS1, MIR4474, AC092376.2, SEC22C, CYP2AC1P, ENSG00000258256, SCML1, AC007834.1, LINC01159, TMEM132E-DT, BUD31, TTI2, RPL32P30, ITM2B,
SSR4, ENSG00000230710, AL136987.1, AC004825.2, ISCA2, ZNF12, KHSRP, H3C7, ENSG00000235280, NPPB, TTC21B, SNORD49A, IL40, ENSG00000241022, COL13A1, AC020922.4, BLTP1, DMRTA1, UGT8, DPM3, ENSG00000267416, RELA, RPAP3, MEIOC, SEC61G,
CCDC34, LINC01128, CCDC47, CEP83, TMEM183AP2, LOC100131041, PDXP-DT, GPR19, AL589843.1, MIR6079, DRC7, PIERCE2, NDUFS8, AL365181.4, IL1B, COMMD7, LINC02018, ENSG00000261215, MIR30E, TMEM143, JUN, LSINCT5, MARK3, PCNX2, ARL2BP,
AC006450.1, BNIP3P11, MIR586, CAPN10, YIPF6, CYCSP56, S100G, ERMP1, BRD9P1, ZDHHC1, LGALS4, INPP4B, CCNI2, CEP68, HECTD1, BLACE, ENSG00000256500, P2RY8, CLEC2D, RPS3P3, MCCC2, DPF3, QRSL1, LOC105379342, TMT1B,
NUDT4, PIGO-AS1, CFAP57, DOCK1, ABRAXAS2, HDAC7, ZNF628, URB1, MAPK8IP3, DUSP4, RNU6-307P, RPL7P19, THSD4, IGLV1-44, NBR2, GEMIN5, ZNF410, AL135905.1, ATG9B, USP4, SPTY2D1, ARHGAP31, HGFAC, ENSG00000100101, APTX,
THEM6, G6PC3, PHKG1, HMGN1P12, PPIL2, MIR5702, SWAP70, ENSG00000273249, ANLN, ENSG00000253549, ENSG00000249577, ENSG00000170919, TCP11L2, PDE6D, ENSG00000125899, IGLV9-49, SEPTIN4, ENSG00000259003, HEYL, TTC9-DT, ENSG00000252045, BTBD9, CHMP4B, ERCC2, AC009061.1,
C8orf88, CASC3, CRYZL2P, CERS5, PTPRZ1, KNSTRN, TMEM259, EMC9, HNRNPUL2, DEF8, LINC00629, AC084036.1, LOC124904631, BRK1, PXDN, LINC03046, ARF4, ENSG00000257624, RN7SL301P, HINT3, ENSG00000265342, PARP1, ZNF516-DT, C11orf24, AC004223.2,
DNAH9, IGLJ5, MT-TM, CPQ, OR7A19P, SYNJ2BP-COX16, FAM66C, LYSET, PRRC2C, ENSG00000277099, VPS72, CFAP410, AC022929.2, AC098850.2, TRPC4, CST9, GDF2, CLDN1, DESI1, MIR200A, DNAJC1, SOX11, ZMYND10, MTCO1P31, RTKN,
RPS15AP32, RPL19P14, LINC01864, RSPH1, LINC00307, TUBA4A, NDUFAF4, CLEC16A, PLD5, SMARCD3, RN7SL713P, RHOBTB2-AS1, UPP1, PGAP6, KCNH8, LRRC42, PCDHA7, CLCN5, CC2D2B, AC026320.1, USP14, STPG2, RNU6-558P, TRBV23OR9-2, DDX55,
AC098479.1, PEX5L, TNFAIP8, TNFSF12-TNFSF13, ENSG00000115239, ENSG00000227271, COLEC10, ENSG00000234784, TIGD2, VMA21, DXO, ENSG00000250400, TIGAR, WDR55, NRP1, MYCBP2-AS1, SMIM29-AS1, SUCNR1, SORCS1, DNAJB9, RELCH, EDRF1-DT, AKT1, TNFSF13B, HAVCR2,
MAD2L2, RPL14, ENSG00000260545, LOC105377797, CXCL8, ZSCAN16, YME1L1, MARVELD1, AC134772.1, TEX48, ALDH3A1, RNU6-608P, PGM2L1, ALG1, LRRTM3, VIM-AS1, CACNG6, TIMM23, ITGAX, AC087257.1, SUSD3, INKA2-AS1, VWA2, CMTR2, ENSG00000225513,
XRCC1, RNU6-456P, ENSG00000196295, DMAC1, MIA2-AS1, H2BC6, IGSF9B, RN7SL494P, PPP1R12A, RNA5SP126, RELN, MARVELD2, ENSG00000213172, SMDT1, ENSG00000217801, NID2, SFXN3, PHKA1, SREK1, ACP2, CBY1, MIR5692A2, ENSG00000149557, CTDNEP1, MTND1P5,
PDLIM1, RMP64, ATP9A, ENSG00000241990, LINC02983, TGIF2-RAB5IF, AGPAT2, RAD23A, PTCH1, ENSG00000230866, GLI3, TSSC4, MBTPS1, ENSG00000273179, CD14, GLS2, ENSG00000237236, BMPER, TCTA, LOC124906380, MFHAS1, SMUG1-AS1, AL592295.4, TMEM185A, UBE2B,
MYL4, AP005264.1, ENSG00000224916, LILRB4, NPHS1, CDH1, ENSG00000282836, HSP90AB3P, ENSG00000152926, RNA5SP228, METAP1, PAM16, PCDHB3, RPL23AP8, PSMA5, PERM1, MIR194-2HG, AL360268.2, SLC47A2, MED16, AC005912.2, SLC67A1, NPAS1, SLC5A3, RDH10-AS1,
HMBS, BNIP2, CALM2, GAS2L3, ULK2, AL451074.5, ENSG00000271361, ENSG00000178082, CCL2, CASK, PDLIM1P2, ATP2C2, ACSL6-AS1, ENSG00000226886, SNTG1, RNA5SP492, TRAF5, MIR337, ENSG00000273272, AL163953.1, ENSG00000282995, DUX4L17, PSMD6, LINC02798, ADAM22,
AL031985.3, MIR5699, C20orf144, MUSK, ZNF732, AC095057.3, LINC02056, FAM157D, TMEM156, AC005618.1, DRC3, XK, FYRD1, TMEM200C, SLC2A1, ENSG00000274259, PRKAA2, BORCS7, LRRC1, ENSG00000269921, KLC3, LINC01356, USP12, STX12, ACTR3C,
HNRNPA3, COX11, AC016831.1, NLRP1, ENSG00000229155, MIR4664, PRKD3-DT, RIT1, SETD4, SMIM13, C2orf76, ENSG00000224565, NCBP3, H3C10, ZPBP, YIPF2, RASEF, HORMAD2-AS1, SHISAL2B, SEPTIN2, AC018730.1, VGF, PDXDC2P-NPIPB14P, LOC124903852, ENSG00000225173,
AL121790.2, LOC124900297, S1PR2, SKIDA1, CPVL-AS2, ENSG00000248571, LMTK2, ZBTB8A, MAP4, PRPF3, WDR62, AC090630.1, PROK1, PRDM5, OLMALINC, ENSG00000257875, LOC101060000, BCL2L14, ENSG00000215023, LOC124904522, ZCCHC8, TREML2, RNA5SP235, BASP1, MAPK3,
ENSG00000279852, IGSF3, ENSG00000198948, ENSG00000228589, MAPK6-DT, GRK3, ENSG00000226818, LOC100421259, MESTIT1, LOC124900316, ENSG00000259498, FAM111A-DT, ENSG00000260352, AP1S3, DEK, TWSG1, PIK3R3, ENSG00000283234, ICMT-DT, RTN4, MAPT-IT1, LMNA, RN7SL798P, IER5L, ENSG00000270330,
ENSG00000254294, DCPS, AC006960.3, LIPF, LINC02112, ZDHHC17, CST6, PTPRS, PROK2, NRF1, TMEM44, MIR3120, LOC124900339, AC133550.3, MX1, NBEA, SREBF2, ZFYVE1, MAPK10, OR13J1, MST1, MICALL1, SDCBP2-AS1, RNU1-108P, PNCK,
RAB35, TSPOAP1-AS1, CITED2, LOC124902479, AGPAT3, ENSG00000268163, ENSG00000237126, ENSG00000151611, AKAP11, EIF4B, ENSG00000248785, ENSG00000248668, AL356441.1, ENSG00000255326, ENSG00000232873, FTH1, ENSG00000224032, NDUFC1, CABYR, TMEM201, PNN, IFIT5, ENSG00000249149, ENSG00000248916, NKAP,
SLX4, NHSL1, BHLHE22-AS1, AC106873.1, RN7SKP135, LOC100419713, CSKMT, FAT1, ENSG00000261604, FAM229B, LOC124904478, ENSG00000228816, SSR1, VASH1, FBXO44, AKAP19, ENSG00000237200, PSMD5, CDC73, LINC01634, AC026355.2, MSTO1, MIR4263, CCDC158, RN7SL180P,
AC009495.3, RN7SL144P, ZNF697, FAM131B, ENSG00000233491, KRTAP5-7, VAMP7, PURG, MISP, NFE2L1, DRD3, ATP6V1G2, LOC105377155, ACAN, TMEM35B, AC015813.1, VPS26A, DPYD, TNFRSF10B-AS1, ADAMTS1, CORO1A, SGCE, RIF1, TUG1, ENSG00000258982,
ENSG00000269859, MTND4P3, SLEAR, DFFB, L3HYPDH, ZNF529-AS1, ENSG00000277460, CENPNP1, AC125494.1, AGK, SCML2, AC121338.1, NR1H5P, GOLGA7, ENSG00000231113, TREX1, AC080013.4, FASTKD3, POLR2F, ADA2, CPSF2, CACTIN, PER1, CENPX, AC131238.1,
ENSG00000258531, TLR1, HNRNPR, TCF4, LOC100130587, ENSG00000226803, GUCY1B1, SAMHD1, SNUPN, CS, SLC35D3, ENSG00000261471, BICC1, ENSG00000279971, EFNA3, RAB22A, PHLDA3, PALM3, AP002478.2, NAV2-AS5, CEP89, HSPA2-AS1, THBS4, ADORA3, PIGF,
CFAP206, ENSG00000248996, FASTKD1, BBS2, CORO2A, BZW2, POLDIP2, PATL2, AL355472.2, DQX1, ETS2, ATF7IP, AC011632.2, ENSG00000239523, ENSG00000269590, CERKL, ATRNL1, PRO1804, ENSG00000269533, HPN, TTTY15, KCNQ2, RBM7, LINC00208, RTN4RL1-AS1,
MYL12-AS1, LINC02659, KCNK7, USP47, ENSG00000232603, AC007223.1, ENSG00000227986, AL357558.1, PCNX4-DT, PSAP, AC005972.3, KCNQ4, LARP1BP2, MIR6090, DLG2, CCZ1, KIRREL1, BRD9, MPND, ENSG00000267582, ATP5F1A, ENSG00000263963, RPL28, ENSG00000270665, ATP2B1-AS1,
ZFP90, ENSG00000259700, FMNL3, PPT1, COL18A1, MRPL34, TUBG2, RNU6-636P, MAP7D1, ENSG00000255270, AC016737.1, AL008721.2, CTSE, CCNDBP1, GUCD1, AP005432.2, SRRT, EGFR, CD70, EID2, DNAJB12, AC009779.5, ENSG00000258251, GSTO1, RPS16,
AL731555.1, ENSG00000249460, PKP4-AS1, ZNF345, SNCAIP-AS3, AP001652.1, XPC, ENSG00000264772, GASK1A, TBC1D10B, ENSG00000234311, CCNG1, IMMT, ENSG00000281126, PDAP1, NUP42, CIAO2B, KRT8P22, SPATA12, CHGA, DOCK6, RALGAPA1, LINC02408, PYGO2, HOXB7,
PHF11, IFITM2, ENSG00000248334, AC018521.3, MINDY3, ANAPC4, C22orf46P, ANAPC5, BMP15, INCA1, RALGPS2, PGBD3P1, EXOC7, ZNF701, FUT3, ENSG00000232725, TMEM64, MIR4733, AC079610.1, UCHL1, THPO, EDIL3-DT, KNOP1, ELK3, MIR374A,
ARMC9, ENSG00000270385, BX284668.6, PTK2, REL, PHLPP2, NOC4L, CCDC184, RACK1, ZNF542P, AC243830.2, AC109597.2, CD101-AS1, RPL15, MAPKAP1, RRN3, KLK1, ARB2A, RPS17, XPO6, ZNF443, PEAR1, NDUFB5, TMEM272, ENSG00000261717,
ARMC6, PLEKHG6, MTCL1, ODR4, RPN2, TEX22, CEP164, PHF8, SCAND3, ENSG00000219314, ACAD8, LINC01485, ENSG00000233081, FBXO34-AS1, AL513348.1, C9orf50, SH3BP4, NAA40, CDK20, ENSG00000181355, CAB39L, AKR1B10, ENSG00000270982, NPHP3, ENSG00000245330,
PMS2P12, SNORD33, AP005137.2, IGSF21, SRSF5, UQCRH, BRCA2, MRPS16, FAXDC2, RPL13AP17, TSTD3, FHOD3, ARRDC3, LINC01347, RBM15B, PPP1R7, TBC1D28, GNG3, LINC02897, CCL17, KIFC3, MIR365A, PYGB, ENSG00000235944, LOXL1,
GARIN5B, HPCAL4, AC133794.1, DPY19L3-DT, KMT2B, ISG20L2, AC105137.2, OS9, ENSG00000213253, ENSG00000264031, SNORA54, AC078846.1, CCL24, LCN8, C3orf86P, AQP1, WNT7A, ZDHHC8, BTN2A1, CERS3, MIR191, CRYBG2, WDR7, PTPN9, LOC124903372,
ENSG00000260340, CD58, PDCD1, ENOX2, ENSG00000270748, UBTD2, DYNC1LI1, ENSG00000226364, ENSG00000242951, SEMA5B, AL160408.2, AC022523.1, ENSG00000255430, ENSG00000228327, ABCC10, FCGR2A, AP000781.1, LOC105374593, AC009961.1, SYNPO2L, FKBP8, RNA5SP481, STAU2-AS1, MPO, CEP152,
HOXC6, MATN2, POLR1A, AC243829.1, SLC17A2, ZNF337-AS1, ENSG00000267321, ALPK2-AS1, C6orf58, MBIP, USP25, ENSG00000228289, RPS6KL1, FOSL2-AS1, LOC101928682, RAP1GDS1, PGS1, AC005042.2, ENSG00000279362, TRADD, PCSK1N, AC087501.4, C17orf113, ZNF423, KANSL2,
CERS4, CBR3-AS1, RBM48, SPTLC1, DGKI, TMCC2, TTC33, SGSM2, LINC00562, FKBP11, BLTP3B-DT, RNA5SP399, ENSG00000249085, SRRM1, ARRDC3-AS1, KIF3B, SLCO4A1, MRGPRF, VWA5B2, IAPP, RNU2-72P, ZFP64, C6, AP000842.1, ENSG00000258485,
HTR3A, NUTM1, SFTPA2, BICD2, ENSG00000258011, ENSG00000272438, CFAP69P1, UBE2F, TMEM185B, MTO1, ENSG00000258623, SQOR, MRPS18A, MRTFB, ENSG00000253552, EFCAB14, CD274, RN7SL160P, ENSG00000267676, NETO2, ZFR2, MTG1, MIR4425, DCLK2, MEGF6,
MIR548BA, PNPLA6, LOXL4, GIMAP2, AL109976.1, SLC13A1, LINC00869, AC020908.2, ENSG00000213174, GCLC, ACOT7, CASP2, ENSG00000244153, DLGAP1-AS6, DUSP22, HSDL1, RNU7-63P, AL133353.1, MAMDC2-AS1, MPC1, PPM1H, AC099520.2, PLPPR2, LINC02293, DHCR7,
STYX, DYNC1H1, PPHLN1, LOC124903254, EVI5, SLX4IP, ZNF594, ENSG00000213772, ENSG00000228065, SPATA13, ENSG00000272645, SNX5, TRAM1L1, LINC00667, MEF2C-AS2, RPS15AP26, P4HA3, SH3GL3, RPS11P4, ABCG1, AVPI1, MLC1, ANKRD20A11P, ZNF318, DCP1A,
IMPA2, AC118658.1, SUV39H2, DERL3, MCMDC2, ENSG00000271943, EFNA4, PLD4, ENSG00000263370, PRKAR2B, APCDD1L-DT, PTGDS, TUBE1, SRPRB, MIR4536-1, GINS1, FBN2, ENSG00000282840, PRUNE1, FH, AC026316.3, ADAMTS7P1, ENSG00000230138, GATD1, C3,
PXDNL, ARPIN-AP3S2, KCNK13, ENSG00000137843, CHLSN, SLC25A1P5, SYTL5, AL589765.2, TAF12, ZNF771, LINC02614, MCF2L2, RPL23P8, DCAF1, MTLN, TNFRSF6B, CHEK2, RAB11FIP4, TREML4, EXD1, PTGES3L-AARSD1, ENSG00000271959, LRRC49, GNAL, AC019254.1,
SLC12A7, UBE2V1P10, AL589765.6, CLDND2, NEK2, EAPP, LLPH, FIRRM, ENSG00000261514, ENSG00000269516, KCTD11, TMSB4X, CD7, RGSL1, IL17C, RN7SL96P, RXFP4, ENSG00000280137, NQO1-AS1, AC008914.1, RAB11A, AP002768.1, MADCAM1, RPS16P4, SLC25A15,
IFIH1, RHOC, LASP1, RPS28P5, KCTD21-AS1, SNX30-DT, SAG, VSIG10, PMPCB, EVC2, RNU6-570P, RNF25, CNNM1, MRPL46, CMTM3, FBP1, ZNF684, ECT2, TTC32, RGS19, TEX19, ANG, MIR4500HG, PTPRD, ADGRB2,
ENSG00000227008, CD9, TNS4, AHSA2P, CLK1, PLPPR1, DZIP1L, SMPD4, CATIP-AS2, ENSG00000244619, KLKB1, ZNF134, ANXA11, TRUB2, MAF, ENSG00000242140, UXT, RNF170, CCT7, ENSG00000259854, ENSG00000267182, ZNF14, ENSG00000260282, HADHB, RANGAP1,
RN7SL449P, CAP2, LINC02643, AL008718.2, E2F5, KMT5C, CR1, IGHV3-37, LOC124900398, AC011473.2, AC024084.1, ENSG00000250129, EFR3A, RTN4R, ENSG00000253079, ENSG00000269546, EVPL, GFPT1, AGA, TRIM14, ENSG00000263020, HCG20, AL512598.1, CEP295NL, LINC02275,
ZNF491, MALT1-AS1, HERC2P2, NDUFB7, KPNA3, CEP19, GRAMD1C, ENSG00000231909, NUCB2, HLA-J, PIAS2, KLHDC8A, SLC44A2, TMEM200B, ENSG00000238141, LOC100129774, DDX11L2, FBXW8, IFT27, DNAJB14, AC012360.2, MARCKS, PKIG, SRPRA, PEX19,
HMCN2, VPS26B, OR5BR1P, LOC100419685, ENSG00000279093, CYP4V2, ZNF774, GPC5, TSKS, AL627230.2, FJX1, GRIK1-AS3, ADAT2, PHF10, SMPD4BP, C16orf95-DT, IL18RAP, TUBGCP3, TRPV2, AL353651.1, ENSG00000257953, HDAC11-AS1, ENSG00000259712, ZSCAN22, GPA33,
TYSND1, ORC1, ENSG00000258253, HMGB3P4, COSMOC, SRP68P1, MRPL48, MAGOHB, ENSG00000233313, C3P1, FOXD3, RPTOR, ENSG00000270069, BLTP3A, ENSG00000272921, ENSG00000225774, ENSG00000259687, ENSG00000281501, ENSG00000224968, AC139530.1, ZNF649, CST3, PARD6B, ENSG00000234571, ENSG00000223396,
ENSG00000234814, ACTR10, DDIT3, WNT9A, UBE2H, HNRNPC, NR2F1, ENSG00000260274, MSH4, SVOP, EIF3L, LHX6, GOLGB1, DBIL5P, AC008735.2, RASD1, AL359878.1, NTRK3, MYO15B, ARPC1A, ZNF101, LOC105370532, PCDH18, SALL4P4, KDM5C,
ENSG00000225728, CHILL1, RAC1, MAD2L1BP, MRPL35P2, CFAP418, STARD13-AS, ENSG00000274154, BCL9L, AC006449.6, ENSG00000235494, IGF1R, TUBA1B, ENSG00000274949, ENSG00000105988, ISL1-DT, AF129408.1, ITPRIP, MTMR3, HYI, FICD, RPS25, NRCAM, AP000936.1, SCN3A,
ENSG00000243498, PPP2R5D, TTC28, CRHBP, C11orf58, SPECC1, CCL3L3, UQCC3, ZNF835, ZNHIT2, KRT35, TRAK2, ABCA4, SETBP1, PIK3CD-AS2, FLJ30679, PER3, RHPN1, UBE2V2, TXNL4B, ARPC3, AC064836.3, FFAR3, ENSG00000229944, SMC4,
COX10, LRRC43, SCML4, ENSG00000279368, RNU1-34P, ARHGAP24, LOC101927687, ACIN1, CCN1, CEACAM3, AP5B1, ZDHHC7, RNU6-1129P, KCNG2, ENSG00000224301, KDM4D, RALB, NXT1, RAP1GAP, ENSG00000225407, DMBX1, AKAP8, TRIM28, GNPDA1, CFAP45,
LGALS2, ZNF365, ABTB1, GTF2IP4, PELI3, TMCC1, LINC02582, SIRPA, RCN3, OR14A2, RPL36AP20, FHP1, ENSG00000243027, CIB2, SNORD16, FAM220A, NME6, LINC01134, SLC35F3, C11orf91, SLC22A8, FAM133B, LCP1, DYNLT1, DDX4,
ADAMTSL3, MACO1, ENSG00000276958, PRR29, DNAH8, AC008033.3, AARS2, TERF1, ENSG00000249985, ENSG00000240216, LOC102724023, LINC01276, KLF2-DT, DLGAP1, THAP10, LOC107985532, COCH, TROAP, ENSG00000226273, ENSG00000279817, MIR4448, RAB15, ENSG00000259953, ALG10, ENSG00000279499,
ZNF16, PRSS29P, ENSG00000279491, RPSAP54, SLC30A1, BTN2A2, UBAC2, TNIP2, ENSG00000267059, CLSTN1, MTND4P10, FAM228A, MAN1B1, ENSG00000149443, SEPTIN7P13, PROS1, ERRFI1, PCF11, ZNF850, TSKU-AS1, HTR7, RN7SL141P, SNORA14B, ANKRD54, ARIH1,
RNU6-315P, EEF1A1P45, COQ5, AC109479.3, MTX3, PLTP, FOXJ2, ENSG00000182257, IL20RB, RMND1, AC239804.1, MEMO1, WEE2-AS1, PEBP4, AC025773.1, ENSG00000236658, SNORA78, CCDC167, OSBPL9P5, KSR1, BFSP1, GPR143, ITGB2-AS1, MAD2L1, SLC2A13P1,
ENSG00000260156, EPB41L4B, EIF4A1, AC123595.1, GTF2H1, ALG1L2, ENSG00000271399, CDC26, RPLP2, PRKCG, ITGB4, ENSG00000243583, POLN, LIG3, KDF1, AKR1C7P, ENSG00000269054, AGAP2, ITGAV, ATG4A, ENSG00000196266, LRRC8C-DT, AC134682.1, SNORA21, MTFR2,
ENSG00000262633, AL513320.1, ENSG00000220666, LOC107985101, AC008443.4, RPL8P5, CPED1, LRRC8E, TZMP1, ENGASE, ENSG00000254727, DNALI1, STX6, ENSG00000279310, CPNE8, MIR933, RBM5-AS1, FERRY3, RABGAP1L, TLR7, PEG3, KDM6A, ENSG00000272989, GBA1LP, NPRL2,
MALSU1, IFI6, KDM7A-DT, NANS, ENSG00000259703, ENSG00000279530, CCDC22, RPS11, ENSG00000232059, LY6G5C, ZNF843, ENSG00000231328, RNU6-497P, TIGD5, AL354919.2, GSTM3, NYAP2, BTRC, CLPTM1L, DCTN2, MEGF11, ENSG00000235763, CELF2-AS1, LINC00838, MCHR2,
ZNF670, ENSG00000269145, NPR1, STOML2, RNASEK, FUT8, ROM1, THOC1, AP000424.2, ENSG00000139656, TAAR8, SCARB1, ENSG00000248740, ENSG00000238837, PPAT, ENSG00000255439, ENSG00000251535, MIR4519, ITSN2, LPCAT1, AC110011.1, ENSG00000264668, MKKS, ENSG00000260678, SYF2P2,
ENSG00000197254, ZNF91, NFE2L2, TLR3, ENSG00000271949, ENSG00000281676, RPL21P42, BLVRA, ENSG00000227509, ZNF7, AQP4, MIR188, DGUOK, NPTX2, LOC124906209, LINC02731, LINC01014, AC020743.3, ENSG00000236152, ZNF548, AQP5, CRLS1, TMEM184A, TEX14, AIM2,
RPL31P46, LINC00243, FAM131C, AC244502.3, ENSG00000203706, DKK1, CLDN14, NDUFA5P3, OBSL1, ENSG00000253975, SNORA74B, AP3S2, MIR30D, LSM4, CYP4F12, KPNA4, LINC01399, PCED1B-AS1, ENSG00000275693, ENSG00000213683, GJC1, PIH1D2, ATF4, ESPL1, GALNT16,
BSG, ZNF420, LSM1, NEIL1, ENSG00000254233, ENSG00000281769, ENSG00000233643, ZNF496, KIAA0513, P4HA1, HGS, HRCT1, AC079921.2, ZDHHC20, ENSG00000237139, ENSG00000277718, CD209, RNA5SP149, CPT1A, LINC03126, C20orf141, PAWRP1, AMANZI, STK36, ENSG00000225067,
ADISSP, ENSG00000248895, ENSG00000279692, ENSG00000261239, ENSG00000230084, NFIB, KLC4, SCGN, LPXN, ENSG00000282804, ENSG00000272298, LRRC52, CPA3, EFCAB11, API5, ENSG00000258376, QRFP, LOC101927377, NUDT19, CENPQ, RAET1E, ENSG00000223799, C1orf116, LMAN2, ANKFN1,
ENSG00000267737, AC022509.3, AC104123.1, ENSG00000220831, LOC105370024, ENSG00000239985, KCNA5, C5orf15, ENSG00000226859, FMNL1, CHRAC1, FRMD4B, ENSG00000266959, FUZ, SYPL2, ENSG00000251204, ENSG00000227766, MYCNOS, PRRG2, ARAP2-AS1, TAF13, ZNF558, BCAM, FDX2, LEPR,
PIK3IP1, MICA-AS1, AC010336.1, MMP17, ATF5, CCDC191, NEO1, TCP1, ENSG00000279201, LINC01978, CLTC, ENSG00000235997, BCL2L2-PABPN1, MOV10, MIR17HG, RHPN1-AS1, ENSG00000256594, U2AF1L4, ENSG00000256371, ZNF296, RPS14, ZNF175, BLMH, PRR4, PPP1R15A,
UBAP1L, UBE2D4, NRARP, UFC1, ENSG00000254308, TAF7, CPPED1, LOC100421257, OTULIN, BRWD3, TTC4P1, ANKRD26, AL663074.1, AP000997.3, STARD7, ENSG00000282870, FAM204A, ENSG00000234688, ARK2C, STAT4-AS1, ENSG00000255073, IWS1, ENSG00000225850, LINC01486, ENSG00000215154,
DNASE1L1, PPFIBP1, PLIN5, PLA2G12B, CRISP1, ONECUT1, ENSG00000216813, NLK, ITGB5, ENSG00000226067, H2AC21, HIPK3, SERPINB9, LINC02743, BATF, COA1, LOC124904642, DNAJC8, ENSG00000226045, ENSG00000214425, FTL, TMEM139, VRK3, NDUFB4, TRBV3-1,
CDK2AP2, AC008764.7, ANTXR1, CYP2C60P, CTPS1, MEA1, PTPN2, ENSG00000277524, ENSG00000270811, SPATA3-AS1, CHFR, AP001972.4, RPL23AP82, MMP14, CFL1, ENSG00000233203, DNAI3, RARRES1, ENSG00000270316, LINC01957, ENSG00000262384, OSBP2, CFAP161, OTX2, CDA,
RAB37, AC104316.2, ALAS2, C1orf174, ENSG00000235685, STUB1, EFTUD2, EML6, GADD45GIP1, GCSAM, ADCY9, NKX2-1, GAL3ST1, HIST2H2AA4, SERPINE1, ATAD5, ATP8A1, PER2, PI4KA, ADGB-DT, CNOT6L, ZNF316, USP9X, ZNF879, LINC01563,
FXYD1, INPP5B, ECHDC1, DEXI, MYO16-AS1, ASTE1, IGHV7-81, ENSG00000251439, SRGN, OR6K6, MRPL50, ENSG00000275656, ENSG00000275645, LOC100421074, WNT3A, MOGAT3, KDM5A, TPRXL, SSH2, CHURC1-FNTB, CLDN3, ESCO2, ENSG00000248711, AC009086.2, LAT2,
RASGEF1C, JAK3, ACTN4, CLSTN3, NRG3, PLSCR4, CD4, AC134312.2, JUNB, ARL8B, MIR4681, AP001107.3, ENSG00000259577, ROPN1B, IGHVII-62-1, FBXO40, GMCL1, CLYBL, NUP188, GBP2, LOC100422453, BACE1, CEBPB, LINC01518, BOLA3-DT,
CAMKK2, AMMECR1L, AP002358.1, ERC1, TAOK3, CSNK1G2, SH2D1B, LOC101927468, RNU6-362P, FLG-AS1, BBC3, CXCR6, PRKG2-AS1, GKN2, ENSG00000226570, ZNF727, TRIM16, EXD3, DTYMK, TRMT10BP1, ENSG00000272822, AMOTL2, MATK, GCKR, ESS2,
RPL3P4, DKKL1, GPC2, TMEM127, LMAN1, ENSG00000259053, MIR3649, ENSG00000233008, KRAS, FER1L6-AS1, AC093152.1, ENSG00000236269, MRPS6, CCR4, DYRK1A, PIEZO1, TNPO3, ENSG00000231304, SH2D4B, AVL9, ADAMTS10, ENSG00000234336, TLE6, PPM1G, MIR1251,
ADAMTS6, CCDC163, GPR161, AKAP8L, ZNF8-ERVK3-1, A1BG-AS1, CCP110, LINC00958, RNU6-308P, BMP1, RPL17P41, CYP2W1, HDAC1P2, PPA2, MCM2, TIAM2, AC005013.1, C2CD4C, AC131009.2, AP4S1, ENSG00000253421, MORF4L1, ENSG00000249738, LEMD3, AC108488.2,
LPAR1, SCRIB, RBMX2P1, PTX3, SBNO2, DOCK8-AS1, RNU2-18P, EEF1DP7, PLCE1, ENSG00000283156, WHAMM, LINC01315, ENSG00000235785, AL118505.1, ZFP37, AC084781.2, LOC100422399, TAF4B, SLC33A1, MYL6B, MDH2, UQCR11, RBISP6, ENSG00000275944, SLC23A1,
ZC3H13, SP6, FNTB, ENSG00000279126, RPL41, CCDC82, AC083862.2, SLC35H1, PGF, FEZ2, RPL39L, ENSG00000242154, KRT38, ENSG00000278045, ENSG00000235879, AP001596.2, CCDC71L, CAPN14, RNU6-1069P, MLF2, LINC00330, CD59, SACK1D, LINC00173, MIB1,
NFKBIA, NMNAT2, TNFSF12, DLD, ENSG00000230952, VIPR1, ATAT1, ATP9B, AC093591.2, AL355001.2, DNM1P46, ENSG00000266304, LINC00703, ENSG00000267179, LINC01981, AP003555.2, LOC124900393, AC011815.1, SLC4A3, RNA5SP155, NQO2-AS1, IGLVV-66, SRRD, MIR145, LINC03002,
SOAT1, DDO, RPS17P11, ENSG00000249740, LRRC8C, DNAJC9-AS1, PDE4C, ZNF44, MDH1B, TACSTD2, DDX11L10, RN7SKP112, AP4M1, ENSG00000279857, LOC780529, BRD7P2, UNC13D, FPR1, NODAL, RNF138P2, RNU7-148P, MYH9-DT, IGLV3-9, CC2D2A, IMMP1L,
YTHDF2, TJP2, ENSG00000268957, PNRC1, LNX1-AS2, CEP104, UNC5C, ADI1P3, ENSG00000227925, METTL1, ENSG00000277859, SLC36A1, XAB2, COQ8B, PATL1-DT, PPP2R2D, CYP4F8, AC005180.2, FKBP5, AC099328.2, NAGK, CCDC3, IGFL2-AS1, PLK4, RPL37P13,
ENSG00000249345, ZNF140, SLC15A4, ENSG00000267228, SLC15A2, ENSG00000256028, CYP17A1, Z97353.2, ARRB2, MIRLET7I, ZBED3, FBXO17, MAGEH1, ZNF890P, MMP15, AC015819.2, AL450468.2, MPP3, RNU2-62P, SLC25A40, ENSG00000235174, CHRNA2, SERINC3, AP4E1, ENSG00000224358,
SH3TC1, SNHG32, GJC3, NRK, ADAM10, PRMT2, ENSG00000229849, EXT2, ENSG00000246250, RNA5SP232, CHIT1, LRRC40, ENSG00000269038, EXOC8, LINC01574, PLRG1, UFD1-AS1, ERBB2, ELOVL7, KLF10, SNX27, SP110, MAJIN, CHCHD1, AC010980.1,
RPL21P20, ARMC8, KLF5, HORMAD1, LOC124902819, INSIG2, ENSG00000249967, CDON, SDHAP2, LAX1, TMEM132D-AS1, SIGLEC1, CLOCK, DNAH5, LCE1E, CDK10, CCL5-AS1, MIR5695, NKX1-2, SH2D6, SNAPC4, DKC1, LOC124900247, MAN2B2, ENSG00000140650,
NCALD, AC144836.1, AP001372.1, YLPM1, SP4, ACVR2A, CYP1A1, OPTN, TNRC6B, AC091965.1, TEX30, FBXL4, PLCXD1, SLC9A8, FEN1, NSG2, AC008083.4, DPP6, PRSS36, AL021707.7, ENSG00000240919, LAMTOR3, ENSG00000250048, FBXO48, LOC124904890,
SHH, RN7SL657P, PAX5, ADRA2A, ENSG00000225992, CASS4, RNF217-AS1, RPS24, PPP1R3G, COX7B, ENSG00000213204, POLR2K, SNX1, ENSG00000282278, PTPRD-DT, MYG1, QTRT2, TNRC6C, RN7SL307P, ENSG00000271810, OSBP, FNBP4, MRPL12, RGMB-AS1, CMTM8,
ENSG00000227406, KCNT1, ENSG00000283577, SLC9B2, AL096828.3, HAL, GNAI1, AC116025.2, ENSG00000271621, LINC00323, SPTBN5, ENSG00000259171, FIBCD1, ENSG00000278991, ENSG00000272523, LOC101928881, TSC22D4, CPSF7, ENSG00000228330, H2AC8, NAMPT-AS1, MTUS1, F2RL1, FRMPD2, MIR8063,
ADGB, MYOCD, ENSG00000267477, SYT17, HEATR5A-DT, PPFIA2, HSPA1B, TUBA8, INO80B-WBP1, FAM149DP, ZNF662, LINC02727, DSC2, EPS15-AS1, CPB2, ENSG00000236442, RERG, IGLV3-21, CP, POLR3F, PDSS2, RFXANK, BCAN, ENSG00000244879, HAPSTR1,
ENSG00000224906, ENSG00000279937, C9orf43, NPEPPS, FUT1, COG8, SNRNP40, LINC01132, CLEC4OP, NARS1, GDPD2, ELAPOR2, ING5, LINC02482, FOXP1-AS1, ENSG00000213697, PRP4K, PAXIP1, IQCH-AS1, ASF1B, CAPZA2, ENSG00000224321, GNGT2, ENSG00000230258, ENSG00000264289,
CACFD1, PPM1E, AC011005.4, MIR3198-1, HAUS6, RNPC3-DT, TULP1, BCL2L1, ZNF428, RPL35AP17, OR10W1, TXNRD1, MKRN2, MIR887, AL160004.1, ENSG00000258568, ENSG00000271918, KNG1, CREB3L4, CCNJ, PKMYT1, RNVU1-19, AC007861.2, MRPS34, AIPL1,
ACADVL, NDUFA13, ENSG00000228711, ABCF1, TATDN2, SSB, AC144450.1, ILK, EEIG1, EIF3LP2, RNU6-680P, LINC01450, SMIM20, LINC01133, AC074389.3, AC073046.1, ITPKB, ATG12, MOBP, CIMIP6, MIR3616, AC131934.1, RNU6-1276P, LOC105370645, IFIT2,
CNN1, MAGED2, ENSG00000280057, SLC6A9, CEP63, MIR3973, ATP5PB, YBX3, MAVS, SLC16A3, ZNF335, NPAS3, FMNL1-AS1, ZNG1F, ERVK3-1, SLC47A1, RAB18, ENSG00000243024, CLN3, POLE, WAC, ENSG00000277755, HDAC4, SPATS1, BPI,
FRMD6-AS1, MXD4, ZSWIM1, ZNF561, ZNF333, LINC01126, PDP2, METTL14, HECTD4, ENSG00000249881, ZNF740, LOC105375070, LOC124902995, ENSG00000272888, AC073575.1, TUBD1, SLC25A5, TMED7, CRELD2, CNOT6, AC006511.4, CCDC148, SCN1B, INTS5, ENSG00000272525,
BIN2, RMRP, TMEM119, WDR83, ENSG00000228248, RPS3P1, SMASR, LMNTD1, LOC100131496, FTSJ3, PGAP4, GTF2E2, VPS53, PCSK6-AS1, ENSG00000278877, RWDD3-DT, ANO2, AC004702.1, PPIAP81, ENSG00000283354, ENSG00000252839, RPS29P20, DCN, GSE1, ENSG00000257336,
TXNDC16, AC015936.2, ECI1-AS1, AL590609.3, FARSA, AP000769.2, ENSG00000267370, ENSG00000258048, RNASE2, ZNF182, RS1, CCL27, LINC00640, MFSD11, FHL1P1, ANKRD49, TSLIG3B, TIPRL, HMOX1, ENSG00000277602, ENSG00000279767, IGF1, ENSG00000164053, SH3BGRL2, OVOL3

Factor: KDM1A (lysine demethylase 1A)
